# axon initial segment

Organism: Rattus norvegicus
Source: Gene Ontology annotations
Aspect: cellular component
Evidence codes: IBA biological aspect of ancestor; IDA direct assay; IEA electronic annotation; IMP mutant phenotype; ISO sequence orthology

Portion of the axon proximal to the neuronal cell body, at the level of the axon hillock. The action potentials that propagate along the axon are generated at the level of this initial segment.

Genes annotated directly (21):
- Adam22 (ADAM metallopeptidase domain 22): located in, IDA PMID:30598502
- Ank3 (ankyrin 3): located in, IDA PMID:11724816; IDA PMID:21551097; IMP (part of hippocampal neuron) PMID:25950943; IDA (part of hippocampal neuron) PMID:28426968; 1 more
- Bcan (brevican): located in, IDA PMID:17709431
- Bin1 (bridging integrator 1): located in, IDA (part of cerebral cortex; part of pyramidal layer of CA1; part of Purkinje cell layer of cerebellar cortex) PMID:9182667
- Cck (cholecystokinin): located in, IDA PMID:12763251
- Clcn2 (chloride voltage-gated channel 2): located in, IDA PMID:11068136
- Cnga3 (cyclic nucleotide gated channel subunit alpha 3): located in, IDA PMID:18434027
- Kcna2 (potassium voltage-gated channel subfamily A member 2): is active in, IEA; ISO
- Kcnq2 (potassium voltage-gated channel subfamily Q member 2): is active in, ISO | located in, IDA PMID:17311847; ISO
- Kcnq3 (potassium voltage-gated channel subfamily Q member 3): is active in, IBA; ISO | located in, IDA PMID:24333508; ISO
- Lgi1 (leucine-rich, glioma inactivated 1): located in, IDA PMID:30598502
- Lrrc7 (leucine rich repeat containing 7): is active in, IBA | located in, IDA PMID:8824323
- Map2 (microtubule-associated protein 2): located in, IDA (part of sensory neuron of dorsal root ganglion; part of hippocampal neuron) PMID:28426968; ISO
- Nav1 (neuron navigator 1): is active in, IBA | located in, ISO
- Nfasc (neurofascin): located in, IDA PMID:11724816; IDA PMID:22649224; IDA (part of hippocampal neuron) PMID:27356871; IDA (part of hippocampal neuron) PMID:28426968; 2 more
- Nrcam (neuronal cell adhesion molecule): located in, IDA PMID:11724816; IDA PMID:17709431; IEA
- Prickle2 (prickle planar cell polarity protein 2): located in, IDA PMID:36083912
- Scn2a (sodium voltage-gated channel alpha subunit 2): located in, IDA PMID:12036953
- Scn2b (sodium voltage-gated channel beta subunit 2): is active in, IDA PMID:22992729
- Scn8a (sodium voltage-gated channel alpha subunit 8): located in, IDA PMID:11724816
- Sptbn4 (spectrin, beta, non-erythrocytic 4): located in, IDA PMID:11086001; IDA PMID:17709431; IDA (part of hippocampal neuron) PMID:28426968; IEA; 1 more

Genes annotated directly: located in, ISO (4):
Camk2d Map1a Scn1a Trim46

Genes annotated directly: is active in, ISO (6):
- Cntn2 (contactin 2)
- Cntnap2 (contactin associated protein 2)
- Dlg2 (discs large MAGUK scaffold protein 2)
- Kcna1 (potassium voltage-gated channel subfamily A member 1)
- Kcna4 (potassium voltage-gated channel subfamily A member 4)
- Kcnab2 (potassium voltage-gated channel subfamily A regulatory beta subunit 2)

Identifier: GO:0043194
Synonyms: initial segment
Parent terms: is a cellular anatomical structure; part of main axon
